CAMK1G
Homo sapiens, Harmonizome dataset Kinase Library Serine Threonine Kinome Atlas

calcium/calmodulin-dependent protein kinase IG. This gene encodes a protein similar to calcium/calmodulin dependent protein kinase, however, its exact function is not known. [provided by RefSeq, Jul 2008] (NCBI Entrez Gene Database, 57172)

Set type: kinase
Association: substrate-kinase associations from high-thorughput phosphoproteomics data
Measurement: protein phosphorylation by PSPA

Genes (100):
TWIST1, PPP1R8, TRPV1, H2BC3, ARHGEF17, ACIN1, MACF1, HEXIM1, THRAP3, BICC1, CASP9, TRA2A, SENP2, USP13, PFKFB2, TLN1, SSH3, NET1, PRDM2, SPN, CREB1, IL2RA, UBE2O, TASOR, RUNDC3A,
ZDHHC5, TMEM200A, DLC1, ARHGAP19, SLC18B1, FRMD4B, ABR, PELI1, NSMCE4A, ZC3HAV1, NADK, DEPDC5, MAPKAP1, PAK3, PKP1, SON, BTK, EMSY, TOR4A, TRPS1, RBM15, MVD, SRSF1, SRSF2, CTDSPL2,
PDE11A, PRM2, RIMS1, RIMS2, PRKD1, PRKD2, PRKD3, RARA, DUOX1, MAP3K11, RARG, APBB2, DRD3, LYL1, PYGO2, NUMBL, SRSF10, ABCB1, PPHLN1, CDCA2, PHF3, DST, CERK, CHERP, GABRB3,
RGS18, SF1, NCAPH, KCNH2, CDC27, CDC26, GPR174, NLRP3, NUMB, PPIP5K2, ZFC3H1, INCENP, ASH1L, CLK2, ZC3H13, GRIN1, GTSE1, SRRM2, RSBN1, ARHGAP23, KCNK9, TFAP2A, PHC2, MORC3, SUCO
